Organism: Mus musculus
Source: miEAA, miRTarBase mature

microRNAs (10):
- mmu-miR-17-5p
- mmu-miR-223-3p
- mmu-miR-30e-5p
- mmu-miR-425-5p
- mmu-miR-544-5p
- mmu-miR-669a-5p
- mmu-miR-669f-5p
- mmu-miR-669l-5p
- mmu-miR-669p-5p
- mmu-miR-7b-5p

microRNA set: Trip12
